GO term: conversion of methionyl-tRNA to N-formyl-methionyl-tRNA
Species: Candidozyma auris
Database: Gene Ontology annotations
Description: The modification process that results in the conversion of methionine charged on a tRNA(fMet) to N-formyl-methionine-tRNA(fMet).
Identifier: GO:0071951
Parent terms: is a charged-tRNA amino acid modification
Aspect: biological process
Evidence codes: IEA electronic annotation

Genes annotated directly (1):
- CJI97_003428: acts upstream of or within, IEA
